# acetovanillone

Organism: Homo sapiens
Source: Harmonizome dataset CTD Gene-Chemical Interactions
Set type: chemical
Association: gene-chemical associations by manual literature curation
Measurement: association by literature curation

Genes (72):
SOD2, EDN1, BCL2, CCL2, NCF1, LHB, CXCL1, NCF2, DES, GPX1, MMP9, VCAM1, GAD1, PTGS1, GJA1, SHC1, COL1A2, IL6, CTF1, NPHS2, RELA, PARP1, ICAM1, JUN, CYBB,
MAPK3, LEPR, COL3A1, AGT, STAT1, MAPK1, JAK2, HTRA2, MAPK8, LEP, HIF1A, MMP13, CXCL8, PRKG1, CCL18, FN1, NFKBIA, NPHS1, NOS3, TNF, MPO, XDH, PVALB, IL1B, ATF2,
EDNRA, PTK2B, MAPK9, PTGS2, SOD1, TP53, PCNA, IFNG, HMOX1, FSHB, CAT, EIF2AK3, TJP1, CDH3, CASP3, POMC, CYBA, S100A4, CCL5, EP300, BAX, STAR

Link: http://ctdbase.org/detail.go?type=chem&acc=C056165
